Organism: Danio rerio
Source: Gene Ontology annotations
Aspect: biological process
Evidence codes: IEA electronic annotation; IGI genetic interaction

Genes annotated directly (4):
- tcf7l1b (transcription factor 7 like 1b): acts upstream of or within, IGI with ZFIN:ZDB-MRPHLNO-070604-3, ZFIN:ZDB-MRPHLNO-080717-2 PMID:18062957 | involved in, IEA
- tcf7l1a (transcription factor 7 like 1a): acts upstream of or within, IGI with ZFIN:ZDB-MRPHLNO-070604-3, ZFIN:ZDB-MRPHLNO-080717-2 PMID:18062957 | involved in, IEA
- tcf7l2 (transcription factor 7 like 2): involved in, IEA
- tcf7 (transcription factor 7): involved in, IEA

GO term: cell proliferation in dorsal spinal cord
The multiplication or reproduction of cells, resulting in the expansion of the dorsal spinal cord cell population.
Identifier: GO:0010456
Parent terms: is a neural precursor cell proliferation
